Set: Chromosome 14q terminal deletion
Species: Homo sapiens
Database: Enrichr library Rare Diseases AutoRIF Gene Lists
Set type: genes associated with a disease
Resource: https://amp.pharm.mssm.edu/geneshot/

Genes (10):
DOCK8, VLDLR, BCR, RTL1, KANK1, DLK1, MYC, MARCO, DMRT1, PTER
